Organism: Dictyostelium discoideum
Source: Gene Ontology annotations
Aspect: biological process
Evidence codes: ISS sequence or structural similarity

Genes annotated directly (1):
- phaZ (PHB depolymerase): acts upstream of or within, ISS

GO term: poly-hydroxybutyrate metabolic process
The chemical reactions and pathways involving poly-hydroxybutyrate (PHB), a polymer of beta-hydroxybutyrate and a common storage material of prokaryotic cells.
Identifier: GO:0042618
Synonyms: PHB metabolic process; PHB metabolism; poly-hydroxybutyrate metabolism
Parent terms: is a metabolic process
